Gene set: B CL0000236
Species: Homo sapiens
Database: Enrichr library Azimuth Cell Types 2021
Set type: marker genes of a cell type
Resource: https://azimuth.hubmapconsortium.org/

Genes (10):
ADAM28, LINC00926, CD79B, MS4A1, SP140, CD79A, BANK1, VPREB3, BLK, CD22
